Organism: Xenopus laevis
Source: Gene Ontology annotations
Aspect: biological process
Evidence codes: IEA electronic annotation

Genes annotated directly: acts upstream of or within, IEA (4):
stxbp1.L, stxbp1.S, stxbp3.L, stxbp3.S

Further genes annotated to more specific terms (38):
- cadps.L
- cadps.S
- cadps2.L
- cadps2.S
- erp29.S (endoplasmic reticulum protein 29 S homeolog)
- exoc2.L (exocyst complex component 2 L homeolog)
- exoc3.L (exocyst complex component 3 L homeolog)
- exoc3l1.L (exocyst complex component 3-like 1 L homeolog)
- exoc3l2.S (exocyst complex component 3-like 2 S homeolog)
- exoc4.L (exocyst complex component 4 L homeolog)
- exoc7.L (exocyst complex component 7 L homeolog)
- exoc8.S (exocyst complex component 8 S homeolog)
- fzd4.S (frizzled class receptor 4 S homeolog)
- hnf1a.L (HNF1 homeobox A L homeolog)
- hnf1a.S (HNF1 homeobox A S homeolog)
- hnf1b.L (HNF1 homeobox B L homeolog)
- hnf1b.S (HNF1 homeobox B S homeolog)
- lin7b.L (lin-7 homolog C L homeolog)
- lin7c.2.L (lin-7 homolog C, gene 2 L homeolog)
- lin7c.L (lin-7 homolog C L homeolog)
- rims1.L (regulating synaptic membrane exocytosis 1 L homeolog)
- rims1.S (regulating synaptic membrane exocytosis 1 S homeolog)
- rims2.L (regulating synaptic membrane exocytosis 2 L homeolog)
- rims3.S (regulating synaptic membrane exocytosis 3 S homeolog)
- slc44a4.L (solute carrier family 44 member 4 L homeolog)
- snap23.L (synaptosome associated protein 23kDa L homeolog)
- syn1.S (synapsin I S homeolog)
- syn2.L (synapsin II L homeolog)
- syn2.S (synapsin II S homeolog)
- syn3.L (synapsin III L homeolog)
- syt7.L (synaptotagmin 7 L homeolog)
- sytl1.L (synaptotagmin like 1 L homeolog)
- sytl1.S (synaptotagmin like 1 S homeolog)
- sytl2.L (synaptotagmin like 2 L homeolog)
- sytl2.S (synaptotagmin like 2 S homeolog)
- tph1.L (tryptophan hydroxylase 1 L homeolog)
- vamp2.L (vesicle associated membrane protein 2 L homeolog)
- vip.L (vasoactive intestinal peptide L homeolog)

GO term: secretion by cell
The controlled release of a substance by a cell.
Identifier: GO:0032940
Synonyms: cellular secretion
Parent terms: is a secretion; is a export from cell
Child terms with annotated genes: exocytosis (26); protein secretion (6); signal release (19)
